# positive regulation of cardiac muscle cell differentiation (GO:2000727)

Organism: Homo sapiens
Source: miEAA, GO Annotations mature

microRNAs (3):
hsa-miR-1-3p hsa-miR-499a-5p hsa-miR-204-5p
